Regulator: ELF1 (E74 like ETS transcription factor 1)
Species: Homo sapiens
Database: RegNetwork

Targets (420):
INO80C, RAD51D, TOP3A, ZBTB17, SDF4, ERV3-1, RPL37, ERMARD, WDR24, NELFE, GNPTG, ASPSCR1, ZNF180, PUS1, SKIC2, B3GALT6, RAB4B, SLC25A32, TPM1, LMAN2, ZNF787, GAPVD1, DNAJB6, DNAJA3, MED15,
BLOC1S3, FBXW2, CHMP4B, VPS16, ARB2A, CD68, TM9SF1, BROX, RPL32, RPS3, LRIF1, NTAN1, YDJC, KICS2, MRPL20-AS1, DNLZ, KIF14, RTF2, NDC1, FBXL9P, TPI1P2, AATF, SLC35A5, ZNF595, DPH3,
MRM1, DYNLRB2, RPS6, CASC2, STMP1, CCZ1P-OR7E38P, SF3A3, ZKSCAN1, ATP6V0D1, HIPK1, FICD, EDEM3, SART1, GALE, CRTC2, TFIP11, TRAPPC10, SASS6, BLOC1S5, ACBD5, WWP2, MYO19, MMUT, REL, EXOC8,
GID8, LAS1L, NDUFAF8, TEK, EDEM2, SLC35B3, FLI1, MTCH1, CCAR2, LTO1, TNPO3, NFYB, EXOC2, WASHC2C, SF3B6, ZNF425, SBNO2, PMM2, CWC25, SPRTN, ZFPL1, CYB5R4, ARHGAP1, GCC1, SLC25A1,
MAN2B2, C11orf71, FBXL8, GTF2H1, CIAPIN1, NUDT18, FANCD2, ERCC5, TOR1A, TRMT2A, ZNF160, PI4KA, SDF2L1, COPE, BRCA2, AIDA, WFDC3, MIR4453HG, SMCR8, GTSE1, UNC45A, FBXO31, EIF3D, NUP214, TTC14,
RANBP1, ZNF468, MIEN1, DNAJC14, PIGB, GCOM1, KLHL18, KCTD13, CARS1, NPRL2, RBM34, ERBB2, DOCK4, LYSMD1, CYBC1, FBXO32, SF3B5, SUDS3, HOXC13, ZNF611, MICU2, SPHK2, RMND1, RABEPK, HPS1,
MEIS1, TEPSIN, MYL12B, USP20, MTFR2, CFAP410, SNAP29, CSTF1, ERP44, MTIF2, OPA1, DR1, CHMP2A, NOL10, PDPK1, C6orf89, ZNF718, PCM1, SCNM1, ARL16, TANGO2, VTI1A, DCAKD, SSR3, MRPL24,
DDX49, HMGA1, CDK11B, NARS1, GSPT1, DDOST, TRNT1, CHMP1B, PPP1R15B, POP4, FCER1A, AP1S2, RBM45, MRPL18, AURKA, DYNLT2, KIF9, SCYL3, UFD1, CCDC116, NFKB1, INO80B, CIAO3, ADPRHL1, ING4,
VPS53, STXBP2, SLC38A10, CRKL, CATSPERG, PSMF1, STAM2, PRKDC, TRMT13, WBP1L, COQ10B, EMC3, ZNF302, DIAPH1, DCLRE1C, LDAH, CIDECP1, CD63, MRPL44, MON1B, COQ9, AP5Z1, USP36, NOB1, PIGW,
RAD50, ZNF169, IPPK, ACAD10, TMEM222, PGBD4, ZNF398, LINC01003, MIPEP, DDX23, ARHGEF1, MON2, TTF1, HPS5, ROCK1P1, UBE2L3, STK4, TTC16, MTMR9, VPS51, STYXL1, ZNF765, EMC7, MAP1LC3B, NDUFA13,
MYO9B, TSPOAP1, CHMP1A, GARS1, PPP1R11, NMT1, LLPH, SLC35A3, SLC35B4, NAA60, TMEM94, FADD, PRAME, TRADD, PDCD6, PTRH1, RPS19, NCBP2AS2, CTU1, CYB561D1, ZNF766, GNPAT, PCOTH, LRRC59, C6orf47,
CD2BP2, SEC31A, SF3B2, MRPL40, SHKBP1, TMEM186, LRRC8A, LEMD2, SZRD1, RBM7, TBP, ZNF408, ZNF845, COX7C, TMEM248, LTN1, B3GALT4, MED10, NUDT13, IMP4, ZNF317, PIGC, ADPGK, SUPT3H, CHCHD5,
GTF2H3, PCED1A, RPS7, TMEM208, CSNK2B, AP4E1, PARN, ATP6V1H, OXNAD1, PIP4K2C, CYBB, FBXO46, CLN3, SYNJ1, KTI12, USE1, OXLD1, USPL1, ARHGEF18, GPS2, TSR3, CPSF7, BRMS1, VPS4B, LOC728613,
CDCA5, TAF12, C9orf78, RPS3A, ZNF701, PGS1, GTSE1-DT, ZNF140, DPP9, ARK2N, MRPS18B, RB1, CAP1, LYPLA2, VPS33A, FSAF1, ULK4, ARPC1A, CCDC137, TRUB1, HAUS8, YTHDF2, C19orf53, CLPTM1L, PIGO,
SPATA33, ATG4C, VPS41, CYB561D2, VPS13B, CUL9, RPL18, ARPC3, CENPQ, PPP1R21, KYAT1, AURKAIP1, DDIT3, EIF2B1, CDK11A, ZBTB24, PPP4R3B, NUDCD3, RPL29, CDIN1, TOP3B, BRAP, CTDP1, SDHAF2, TMBIM4,
CCNDBP1, SP1, SLC35F5, DIDO1, SPG21, PRAME-AS, GATAD2A, WIPF2, ZNF277, TVP23B, SYF2, LHPP, FRG1, UGGT1, CCNL2, SETD4, GOLGA1, WDR1, EIF1B, DCPH1, INVS, RPL27, NCBP2, ZNF384, RMC1,
RBSN, MDH2, CCDC174, VCPIP1, ZNF321P, DNTTIP1, ZC3H10, CDC45, ATR, CHFR, XPOT, NTAQ1, SNRPB2, HGS, PPIL2, ZDHHC6, LINC00910, TLR9, NSUN5, PTPN11
